cytoskeletal motor regulator activity
Candida albicans SC5314, Gene Ontology annotations

Binds to and modulates the activity of a motor protein.

Identifier: GO:0140659
Parent terms: is a molecular function regulator activity
Aspect: molecular function
Evidence codes: IBA biological aspect of ancestor

Genes annotated directly (1):
- CAALFM_C503370CA (uncharacterized protein): enables, IBA
